# GO0005802 trans golgi network

Organism: Rattus norvegicus
Source: miEAA, miRWalk GO mature

microRNAs (5):
- rno-miR-128-3p
- rno-miR-135b-5p
- rno-miR-146a-5p
- rno-miR-290
- rno-miR-9a-5p
